Gene list: Chondrodysplasia
Species: Homo sapiens
Database: Harmonizome dataset DisGeNET Gene-Disease Associations
Link: https://www.disgenet.org/browser/0/1/0/C1836182
Set type: disease
Association: gene-disease associations curated from genetic association studies
Measurement: genetic association by data aggregation from genome-wide association and other genetic association studies

Genes (90):
SLC26A3, BGN, PEX7, FGF21, MATN1, STS, SLC26A4, WWTR1, HHAT, CLCN4, COL11A1, COL10A1, COL9A2, ARSL, NPPC, TNFSF11, EVC2, SLC26A2, CD99, CORO7-PAM16, HSPB2, TRAPPC2B, STAT5A, PTH, BMP3,
PORCN, CSGALNACT1, PAM16, SULF1, HDAC6, GPC3, CHST3, BPNT2, MATN3, SOAT1, STAT5B, DYM, AMACR, ATF4, HSPB1, BMPR1B, TRAPPC2, SUMF1, AGPS, DHCR24, QRICH1, COMP, WDR19, DMP1, HSPG2,
ACAN, SMPD3, COL9A3, TRIP11, SMAD4, LEMD3, SLC26A5, SLC13A1, HAPLN1, STAT1, NSDHL, NT5E, CANT1, DDIT3, PTHLH, COL2A1, EBP, CTNNB1, MMRN1, PTH1R, FGF4, FGFR3, FAR1, SCN8A, PAPSS2,
TRPV4, MVK, PEX5, GNPAT, ARSH, CRELD2, GDF5, CDKN1A, CHST11, HSPB3, LPA, COL9A1, INPPL1, COL11A2, FDFT1
